# detection of stimulus

Organism: Bos taurus
Source: Gene Ontology annotations
Aspect: biological process
Further genes annotated only to more specific terms: 1042
Evidence codes: IEA electronic annotation

The series of events in which a stimulus is received by a cell or organism and converted into a molecular signal.

Genes annotated directly (1):
- TLR4 (toll like receptor 4): involved in, IEA

Identifier: GO:0051606
Synonyms: stimulus detection
Parent terms: is a response to stimulus
Child terms with annotated genes: detection of external stimulus (55); detection of abiotic stimulus (55); detection of chemical stimulus (977); detection of biotic stimulus (21); detection of stimulus involved in sensory perception (987)
